# PMC1851054__F6

Organism: Homo sapiens
Source: Harmonizome dataset PFOCR Pathway Figure Associations 2023
Set type: pathway

SFK-dependent PI3K-ERK2 and phospholipase CG-JNK1 pathways (Pathway Figure Optical Character Recognition, )

Genes (8):
- CD28 (CD28 molecule)
- CD48 (CD48 molecule)
- HLA-E (major histocompatibility complex, class I, E)
- MICA (MHC class I polypeptide-related sequence A)
- MICB (MHC class I polypeptide-related sequence B)
- PAK1 (p21 (RAC1) activated kinase 1)
- RAC1 (Rac family small GTPase 1)
- VAV1 (vav guanine nucleotide exchange factor 1)

Study: PMC1851054
Link: https://pfocr.wikipathways.org/figures/PMC1851054__F6.html
